Gene list: abnormality of the lacrimal duct
Species: Homo sapiens
Database: Harmonizome dataset HPO Gene-Disease Associations
Description: An abnormality of the lacrimal duct, a duct that drain tears from the conjunctiva, via the lacrimal puncta, into the lacrimal sac. (Human Phenotype Ontology, HP_0011481)
Link: http://compbio.charite.de/hpoweb/showterm?id=HP:0011481
Set type: phenotype
Association: gene-phenotype associations by mapping disease genes to disease phenotypes
Measurement: association by data aggregation

Genes (16):
GRIP1, CD151, EYA1, FREM1, PTDSS1, CREBBP, FGF10, TCOF1, PAX1, FRAS1, FREM2, FGFR2, FGFR3, NOP10, TP63, TFAP2A
